# MYO18A

Organism: Homo sapiens
Source: miEAA, NPInter mature

microRNAs (61):
hsa-miR-1-3p, hsa-miR-1225-3p, hsa-miR-1266-5p, hsa-miR-1286, hsa-miR-1287-5p, hsa-miR-1301-3p, hsa-miR-1827, hsa-miR-185-3p, hsa-miR-188-3p, hsa-miR-193b-3p, hsa-miR-206, hsa-miR-20b-3p, hsa-miR-214-3p, hsa-miR-25-3p, hsa-miR-299-3p, hsa-miR-3065-3p, hsa-miR-31-5p, hsa-miR-3147, hsa-miR-32-3p, hsa-miR-331-3p, hsa-miR-34a-3p, hsa-miR-34c-3p, hsa-miR-363-3p, hsa-miR-367-3p, hsa-miR-370-3p,
hsa-miR-377-3p, hsa-miR-411-3p, hsa-miR-4269, hsa-miR-4288, hsa-miR-4306, hsa-miR-4329, hsa-miR-449a, hsa-miR-449b-3p, hsa-miR-548a-5p, hsa-miR-548b-3p, hsa-miR-548c-3p, hsa-miR-548d-3p, hsa-miR-548h-5p, hsa-miR-548i, hsa-miR-548j-5p, hsa-miR-548k, hsa-miR-548l, hsa-miR-548n, hsa-miR-548w, hsa-miR-559, hsa-miR-562, hsa-miR-570-3p, hsa-miR-571, hsa-miR-593-3p, hsa-miR-603,
hsa-miR-608, hsa-miR-613, hsa-miR-616-3p, hsa-miR-629-3p, hsa-miR-632, hsa-miR-650, hsa-miR-675-3p, hsa-miR-761, hsa-miR-92a-1-5p, hsa-miR-92b-3p, hsa-miR-936
